Piry virus: curated Gene Ontology annotations
Source: UniProt-GOA
Evidence codes: ISS sequence or structural similarity

host cell cytoplasm (cellular component, GO:0030430)
- P (Phosphoprotein): located in, ISS
- N (Nucleoprotein): located in, ISS
- M (Matrix protein): located in, ISS

host cell endomembrane system (cellular component, GO:0033645)
- M: located in, ISS

host cell membrane (cellular component, GO:0033644)
- G (Glycoprotein): located in, ISS

host cell nuclear membrane (cellular component, GO:0044200)
- M: located in, ISS

host cell nucleus (cellular component, GO:0042025)
- M: located in, ISS

virion membrane (cellular component, GO:0055036)
- G: located in, ISS
